Organism: Sus scrofa
Source: Gene Ontology annotations
Aspect: biological process
Evidence codes: IBA biological aspect of ancestor; IEA electronic annotation

Genes annotated directly (2):
- NUPR1 (nuclear protein 1, transcriptional regulator): involved in, IEA
- SIGMAR1 (sigma non-opioid intracellular receptor 1): involved in, IBA

Further genes annotated to more specific terms (50):
- LRRK2 (leucine rich repeat kinase 2)
- XBP1 (X-box binding protein 1)
- WFS1 (wolframin ER transmembrane glycoprotein)
- FICD (FIC domain protein adenylyltransferase)
- BFAR (bifunctional apoptosis regulator)
- LPCAT3 (lysophosphatidylcholine acyltransferase 3)
- ATAD3A
- ALOX5 (arachidonate 5-lipoxygenase)
- RNFT2 (ring finger protein, transmembrane 2)
- EIF2AK3 (eukaryotic translation initiation factor 2 alpha kinase 3)
- ERP29
- RNF183 (ring finger protein 183)
- USP13 (ubiquitin specific peptidase 13)
- BAG6 (BAG cochaperone 6)
- NCK1 (NCK adaptor protein 1)
- AQP11 (aquaporin 11)
- PIK3R1 (phosphoinositide-3-kinase regulatory subunit 1)
- LIMK2 (LIM domain kinase 2)
- PIGBOS1 (PIGB opposite strand 1)
- ERN1
- SYVN1 (synoviolin 1)
- NR1H3 (nuclear receptor subfamily 1 group H member 3)
- UBQLN2 (ubiquilin 2)
- ATF6B (activating transcription factor 6 beta)
- TMBIM6 (transmembrane BAX inhibitor motif containing 6)
- CREB3 (cAMP responsive element binding protein 3)
- ATXN3 (ataxin 3)
- UBQLN1 (ubiquilin 1)
- HERPUD1 (homocysteine inducible ER protein with ubiquitin like domain 1)
- AKT3 (AKT serine/threonine kinase 3)
- DDRGK1 (DDRGK domain containing 1)
- SELENOS (selenoprotein S)
- BCAP31 (B cell receptor associated protein 31)
- BCL2L1 (BCL2 like 1)
- SHISA5 (shisa family member 5)
- RNFT1 (ring finger protein, transmembrane 1)
- USP19 (ubiquitin specific peptidase 19)
- UFL1 (UFM1 specific ligase 1)
- USP25 (ubiquitin specific peptidase 25)
- STUB1 (STIP1 homology and U-box containing protein 1)
- COPS5 (COP9 signalosome subunit 5)
- TMX1 (thioredoxin related transmembrane protein 1)
- HSPA5 (heat shock protein family A (Hsp70) member 5)
- TMEM259 (transmembrane protein 259)
- SVIP (small VCP interacting protein)
- CLU (clusterin)
- PTPN1 (protein tyrosine phosphatase non-receptor type 1)
- BOK (BCL2 family apoptosis regulator BOK)
- ATF6 (activating transcription factor 6)
- USP14 (ubiquitin specific peptidase 14)

GO term: regulation of response to endoplasmic reticulum stress
Any process that modulates the frequency, rate or extent of response to endoplasmic reticulum stress.
Identifier: GO:1905897
Synonyms: regulation of cellular response to endoplasmic reticulum stress; regulation of ER stress response; regulation of response to ER stress
Parent terms: is a regulation of cellular response to stress
Regulates: regulates response to endoplasmic reticulum stress
Child terms with annotated genes: regulation of endoplasmic reticulum unfolded protein response (19); regulation of endoplasmic reticulum stress-induced intrinsic apoptotic signaling pathway (14); negative regulation of response to endoplasmic reticulum stress (26); regulation of ERAD pathway (18); positive regulation of response to endoplasmic reticulum stress (20)
